# methenyltetrahydrofolate cyclohydrolase activity

Organism: Xenopus laevis
Source: Gene Ontology annotations
Aspect: molecular function
Evidence codes: IEA electronic annotation

Catalysis of the reaction: 5,10-methenyltetrahydrofolate + H2O = 10-formyltetrahydrofolate.

Genes annotated directly (3):
- mthfd2.L (methylenetetrahydrofolate dehydrogenase (NADP+ dependent) 2, methenyltetrahydrofolate cyclohydrolase L homeolog): enables, IEA
- mthfd1.L (methylenetetrahydrofolate dehydrogenase (NADP+ dependent) 1, methenyltetrahydrofolate cyclohydrolase, formyltetrahydrofolate synthetase L homeolog): enables, IEA
- mthfd2l.S (methylenetetrahydrofolate dehydrogenase (NADP+ dependent) 2 like S homeolog): enables, IEA

Identifier: GO:0004477
Synonyms: 5,10-methenyl-THF cyclohydrolase activity
Parent terms: is a cyclohydrolase activity
